Organism: Bos taurus
Source: Gene Ontology annotations
Aspect: biological process
Evidence codes: IEA electronic annotation

Genes annotated directly (1):
- ACACA (acetyl-CoA carboxylase alpha): involved in, IEA

GO term: malonyl-CoA biosynthetic process
The chemical reactions and pathways resulting in the formation of malonyl-CoA, the S-malonyl derivative of coenzyme A.
Identifier: GO:2001295
Synonyms: malonyl-CoA anabolism; malonyl-CoA biosynthesis; malonyl-CoA formation; malonyl-CoA synthesis
Parent terms: is a acyl-CoA biosynthetic process; is a malonyl-CoA metabolic process
